PROX2 (prospero homeobox 2)
Homo sapiens, ChEA3 tissue library, hematopoietic

Content: genes co-expressed with the factor in samples of this tissue

Co-expressed genes (300):
GS1-388B5.3, NOX1, RPSAP20, TRIM60P19, LRRC37A15P, NPAP1P6, RP13-685P2.7, HS3ST3B1, MTCYBP3, NDUFB11P1, RP11-378J18.10, RHOT1P2, XPO4, RP11-402P6.12, RP11-927P21.7, PANK4, AHCYL2, REP15, SPAG11B, RP11-751K21.1, TSPAN31, SPAG11A, LRIF1, HNRNPKP5, DDX5,
RNF113B, NPL, RHOT1, RPSAP26, CCDC197, RCBTB1, TEX261, CCDC43, RP11-270L13.1, NUP43, KCNRG, EID2, SEMA5A, RP11-759F5.1, VCPKMT, RIC8B, PIGUP1, TAS2R15P, RP11-680E19.1, PATE1, ZCCHC10, LLNLF-173C4.1, RP11-38O14.6, RP11-77G22.2, HNRNPA1P66,
RP11-259F16.3, RPS24P18, REXO1L12P, NPM1P22, SLX4IP, SOCS2P1, SNAPC1, TRAF3IP2, RP11-260N14.1, TMEM191C, RPL23AP87, DNAJC18, LEAP2, SP4, PON1, C1QTNF9, ING4, KHDRBS3, SCAI, HHIP, CTC-429P9.4, YWHAQP5, GAS2L2, RPS3AP3, AC073657.1,
CLEC3A, AC010287.1, TARBP2, HMGB1P8, FHIT, KRT8P46, SLC30A8, MASP1, ERAP2, LLNLF-173C4.2, DRAXIN, FRG1CP, RP11-15G8.1, TMEM184A, FGD5P1, BTBD19, ADH4, CTRC, PANO1, PCDHA10, ZNF286B, PPIL4, STRAP, EIF3LP1, FER1L5,
CTD-2206G10.2, ATP5MF-PTCD1, IAH1, TTPA, ABCA17P, AL356806.3, RP1-34L19.1, SULT1C2, PPWD1, CFTR, USHBP1, TSPYL3, RP5-859M6.1, MOGAT3, NANOGP7, ASCC3, ALDH8A1, LAMTOR3P2, DNTT, NANOGP9, AAR2, ADAM29, SLC26A8, SANBR, KCTD19,
TCF23, ZNF236, ASIC4, RPL7P41, CFAP418, ACER1, RP11-403N16.5, HTR3B, MCOLN3, P2RX5-TAX1BP3, FER1L4, CLDN4, SULT2A1, RPS3AP26, SLC29A4, GLB1L3, RP11-266L9.1, CNOT4, SCHIP1, AC097711.1, CCDC27, ACOXL, ZFP42, HAMP, TINCR,
SIMC1, CSHL1, RPL21P107, PLA2G4C, MCF2, CSH1, RP11-286N22.8, AC007386.3, ANKS3, OR11A1, CSH2, RP11-277E18.2, PCDHA9, MYL6P5, TTC16, PIGR, GH2, AC108479.2, GGT6, FFAR4, LIN7C, DNAJC24, ZNF556, KCTD1, TTLL9,
MRPL9, MAS1, TYRO3, SEPTIN7P5, DMBT1L1, NPFFR1, SYP, CX3CL1, SAR1B, LRRC19, HRG, LEP, MAPKAPK5, RP11-382D8.5, ERG28, PCDHGA8, CABP4, FUT6, PLA2G4D, ODAPH, ITGB8, ZNF134, SLC23A3, PCDHB1, RPL23AP68,
EIF3LP2, GALR1, BMPR1A, BBIP1, CES4A, TRMT10B, P2RX3, AP006285.1, AP006285.2, AP5S1, TNNI1, CTD-2521M24.13, RP11-119H12.1, ACP6, FBXW10, FGFR2, BNIP3P37, ZNF221, RPL23AP74, MOBP, TMC4, RP11-539G18.1, PROCR, ZFP14, BUB3P1,
TBX4, CIRSR, CYP4B1, SLC30A2, RPL3P12, CCDC62, RP11-490D19.8, SULT1A3, ASB18, ZNF674, RP11-94D20.1, TPM4P1, ZDHHC2, TMPRSS11B, C7orf25, ZNF610, HOOK2, CLMN, KLC3, ITIH1, CLBA1, ZDHHC22, FKBP1AP3, NRXN3, SAMD5,
RP11-613G13.1, AGBL4, ZNF12, FDXACB1, SH2D4B, TRAPPC6B, RP11-351N4.4, ODCP, GPALPP1, ZNF527, CDKL3, TERB2, EEF1A1P6, VPREB3, CCDC38, SLC28A2, RP11-58E21.1, C9orf153, RP11-568K15.1, TNNT2, ERICH1, AC073065.3, ENDOV, LA16C-431H6.6, TMEM130,
LRRC74BNL, CTB-161M19.1, AC016712.1, CRYZL1, PABPC1P11, ARK2C, CROCCP2, PGAM1P2, MKRN9P, PTK6, ARL17A, RP11-282M24.1, RPS11P7, WDR93, RP11-229P13.2, ADSS1, ESYT3, FADS6, CHST6, ZNF969P, TTC23, Z97634.3, XRRA1, PDCD6IPP2, HAP1
